Compounds and their targets, Probes & Drugs
Organism: Homo sapiens

PD218632: GUSB (biochemical pActivity 5.68); DEOA (biochemical pActivity 4.37)
PD216744: GUSB (biochemical pActivity 5.75)
PD241988: GUSB (biochemical pActivity 6.22); TUBB2B (biochemical pActivity 4.82); ADORA2A (biochemical pActivity 5.55)
B355252: GUSB (biochemical pActivity 7.38)
UNC10201652: GUSB (biochemical pActivity 8.93; cellular pActivity 8.7)
Fosmanogepix: GWT1 (inhibitor; drug target)
Isodiospyrin: GYRA (biochemical pActivity 4.0); GYRB (biochemical pActivity 4.0); REP (biochemical pActivity 5.08)
ACH-702: GYRA (biochemical pActivity 6.17); GYRB (biochemical pActivity 6.17)
KIBDELOMYCIN A: GYRA (biochemical pActivity 6.4); GYRB (biochemical pActivity 6.4)
PD096140: GYRA (biochemical pActivity 8.1); GYRB (biochemical pActivity 8.1)
TEMAFLOXACIN: GYRA (inhibitor); PARC (inhibitor); GYRB (modulator)
LEI-800: GYRA (inhibitor; biochemical pActivity 7.46)
IBAFLOXACIN: GYRA (inhibitor; drug target); GYRB (inhibitor; drug target)
NEMONOXACIN: GYRA (inhibitor; drug target); GYRB (inhibitor; drug target)
PRADOFLOXACIN: GYRA (inhibitor; drug target); GYRB (inhibitor; drug target)
acorafloxacin: GYRA (inhibitor; drug target); GYRB (inhibitor; drug target)
DELAFLOXACIN: GYRA (inhibitor; drug target); GYRB (inhibitor; drug target); PARC (inhibitor)
ozenoxacin: GYRA (inhibitor; drug target); GYRB (inhibitor; drug target); PARC (inhibitor)
SITAFLOXACIN: GYRA (inhibitor; drug target); GYRB (inhibitor; drug target); PARC (inhibitor)
ZABOFLOXACIN: GYRA (modulator); GYRB (modulator)
ECENOFLOXACIN: GYRA (modulator); GYRB (modulator)
IGP-1: GYRB (biochemical pActivity 5.13); GYRA (biochemical pActivity 5.21)
PD232598: GYRB (biochemical pActivity 5.75); GYRA (biochemical pActivity 6.38)
MOXIFLOXACIN: GYRB (biochemical pActivity 6.09)
isovanillobiocin: GYRB (biochemical pActivity 6.2)
declovanillobiocin: GYRB (biochemical pActivity 6.93)
PD096134: GYRB (biochemical pActivity 7.22)
vanillobiocin: GYRB (biochemical pActivity 7.28)
cyclothialidine: GYRB (competitive inhibitor, inhibitor; biochemical pActivity 8.22)
Fobrepodacin: GYRB (inhibitor)
DANOFLOXACIN: GYRB (modulator); GYRA (modulator)
yGsy2p-IN-1: GYS1 (biochemical pActivity 5.72)
PD127872: GYS1 (biochemical pActivity 7.05)
PD193454: GZMB (biochemical pActivity 7.1); CASP7 (inhibitor; covalent)
PD194040: GZMH (inhibitor; covalent)
PD194750: GZMM (inhibitor; covalent)
PD194868: H340_18059 (inhibitor; covalent)
PD052973: HA (biochemical pActivity 5.35)
PD216454: HA (cellular pActivity 5.67); VHL (cellular pActivity 5.03)
Glycolic acid oxidase inhibitor 1: HAO1 (biochemical pActivity 7.06)
